X-linked hypophosphatemic rickets
Homo sapiens, Rat Genome Database disease ontology annotations

A rickets that has material basis in X-linked mutations in the PHEX gene that lead to increased circulating levels of FGF-23, a phosphate-regulating hormone (phosphatonin), that leads to reduced renal phosphate reabsorption and consequently abnormal bone mineralization.

Identifier: DOID:0050445
Synonyms: FAMILIAL X-LINKED HYPOPHOSPHATEMIC VITAMIN D REFRACTORY RICKETS; XLH; XLHR; X-linked dominant hypophosphatemic rickets; X-linked hypophosphatemia; X-linked vitamin D resistant rickets
Parent terms: is a X-linked dominant disease; is a Familial Hypophosphatemic Rickets
Evidence codes: IAGP association of genotype and phenotype; IEP expression pattern; ISO sequence orthology; ISS sequence or structural similarity

Genes annotated directly (4):
- BGLAP (bone gamma-carboxyglutamate protein): ISO PMID:22573557
- CLCN5 (Cl-/H+ antiporter 5): IAGP from ClinVar PMID:10469281
- FAM20C (FAM20C golgi associated secretory pathway kinase): IEP PMID:24710520
- PHEX (phosphate regulating endopeptidase X-linked): IAGP from ClinVar; IAGP from OMIM; IAGP from ClinVar PMID:10439971; 27 more
